Disease: growth delay due to insulin-like growth factor I resistance
Species: Homo sapiens
Database: GenCC gene-disease validity submissions
Identifier: MONDO:0010038

Genes (1):
- IGF1R (insulin like growth factor 1 receptor): strong (autosomal recessive, Labcorp Genetics (formerly Invitae)) PMID:14657428 PMID:22130793; strong (autosomal dominant, Labcorp Genetics (formerly Invitae)) PMID:8402901 PMID:14657428; supportive (autosomal dominant, Orphanet) PMID:14657428; definitive (autosomal recessive, G2P) PMID:14657428 PMID:15928254; 2 more
